Gene set: Saethre-Chotzen syndrome ORPHA:794
Species: Homo sapiens
Database: Enrichr library Orphanet Augmented 2021
Set type: genes associated with a disease
Resource: http://www.orphadata.org/

Genes (103):
NOTCH3, TMEM98, EFNB3, MARK1, MID1, EPB41L4B, TEAD3, PLS3, COL4A5, CASKIN2, GJA1, ANTXR1, TSPAN6, TJP1, FLRT3, VWA1, FKBP10, SPTBN2, NEO1, LGR4, TRIM2, DSP, RTKN, SH3D19, DDR1,
OBSL1, MTSS2, GAREM1, CHST3, GNG12, NCKAP1, DDAH1, ID4, AGAP1, LYPD6, ZNRF3, IGSF3, ASAP3, PTPRU, TEAD1, DLG5, PTPRF, EGFR, NR2F2, FGFR3, MPDZ, ARHGAP39, AADAT, ENAH, PTPN21,
ASS1, KIAA1217, WWC1, PTGFRN, IGFBP5, ADGRL2, DENND2B, FGFR2, FAT1, EFS, GPC1, AIF1L, SCARA3, LRIG3, SLIT2, LRP4, TUSC3, CPE, DOCK1, SOX9, SYT7, MAGI1, BOC, NUAK1, SLC44A3,
CAP2, MAL2, SERTAD4, HSPA12A, SHROOM3, BCAR1, ERBB2, LRP11, EFNB2, FBLN1, PCDH7, ADCY6, YAP1, SEMA3F, DAB2IP, PLXNB1, UNC5B, CEP170B, LIFR, EPB41L1, CMTM4, TANC1, CXADR, SHROOM2, TWIST1,
ALDH7A1, AMOTL2, RBFOX2
